Organism: Homo sapiens
Source: RegNetwork

Targets (7):
- CD2AP (CD2 associated protein)
- COL4A1 (collagen type IV alpha 1 chain)
- COL4A4 (collagen type IV alpha 4 chain)
- LDB1 (LIM domain binding 1)
- NLRP2 (NLR family pyrin domain containing 2)
- NPHS2 (NPHS2 stomatin family member, podocin)
- TCF3 (transcription factor 3)

Regulator: LMX1B (LIM homeobox transcription factor 1 beta)
